Disease: gray platelet syndrome
Species: Mus musculus
Database: Rat Genome Database disease ontology annotations
Description: A blood platelet disease characterized by selective deficiency in the number and contents of platelet alpha-granules, macrothrombocytopenia, enlarged platelets, myelofibrosis, splenomegaly, and increased bleeding time that has material basis in homozygous or compound heterozygous mutation in the NBEAL2 gene on chromosome 3p21.
Identifier: DOID:0111044
Synonyms: BDPLT4; GPS; gray platelet syndromes; grey platelet syndrome; grey platelet syndromes; platelet alpha-granule deficiency
Parent terms: is a autosomal recessive disease; is a blood platelet disease; is a syndrome; is a Inherited Blood Coagulation Disease
Evidence codes: IAGP association of genotype and phenotype; ISO sequence orthology

Genes annotated directly (2):
- Gfi1b (growth factor independent 1B): ISO PMID:24325358
- Nbeal2 (neurobeachin-like 2): IAGP from MouseDO; ISO from OMIM; ISO from CTD PMID:21765411; 1 more
